Norclozapine
Homo sapiens, DSigDB

Evidence: PubChem bioassay activity

Targets (7):
- ATXN2 (ataxin 2): Potency 12.5893 uM
- CYP1A2 (cytochrome P450 family 1 subfamily A member 2)
- CYP2D6 (cytochrome P450 family 2 subfamily D member 6 (gene/pseudogene)): Potency 6.3096 uM
- CYP3A4 (cytochrome P450 family 3 subfamily A member 4): Potency 5.0119 uM
- DRD1 (dopamine receptor D1): Potency 0.5623 uM
- MAPT (microtubule associated protein tau)
- TDP1 (tyrosyl-DNA phosphodiesterase 1): Potency 9.2 uM; Potency 12.9953 uM; Potency 18.8375 uM
